# mRNA 3'-UTR binding

Organism: Danio rerio
Source: Gene Ontology annotations
Aspect: molecular function
Evidence codes: IBA biological aspect of ancestor; IDA direct assay; IEA electronic annotation; ISS sequence or structural similarity

Binding to a 3' untranslated region of an mRNA molecule.

Genes annotated directly (23):
- hnrnpa1a (heterogeneous nuclear ribonucleoprotein A1a): enables, IDA PMID:31227602
- elavl1b (ELAV like RNA binding protein 1b): enables, IDA PMID:31227602; IEA
- hnrnpca (heterogeneous nuclear ribonucleoprotein C a): enables, IDA PMID:31227602
- qkib (QKI, KH domain containing, RNA binding b): enables, IEA
- cnbpa (CCHC-type zinc finger, nucleic acid binding protein a): enables, IDA PMID:31227602
- elavl2 (ELAV like RNA binding protein 2): enables, IDA PMID:24735541
- igf2bp1 (insulin like growth factor 2 mRNA binding protein 1): enables, ISS; IBA
- dazl (deleted in azoospermia like): enables, IDA PMID:19838299; IEA; IBA
- qkia (QKI, KH domain containing, RNA binding a): enables, IDA PMID:28867488; IEA
- dnd1 (DND microRNA-mediated repression inhibitor 1): enables, IDA PMID:20587335; ISS
- zc3h12ab (zinc finger CCCH-type containing 12Ab): enables, IDA (part of post-transcriptional regulation of gene expression) PMID:37001786
- fubp1 (far upstream element binding protein 1): enables, IDA PMID:31227602
- zc3h12aa (zinc finger CCCH-type containing 12Aa): enables, IDA (part of post-transcriptional regulation of gene expression) PMID:37001786
- ddx5 (DEAD-box helicase 5): enables, IDA PMID:31227602
- hnrnpa0a (heterogeneous nuclear ribonucleoprotein A0a): enables, IDA PMID:31227602
- zc3h12b (zinc finger CCCH-type containing 12B): enables, IDA (part of post-transcriptional regulation of gene expression) PMID:37001786
- qki2 (QKI, KH domain containing, RNA binding 2): enables, IDA PMID:28867488; IEA
- elavl1a (ELAV like RNA binding protein 1a): enables, IEA
- g3bp1 (G3BP stress granule assembly factor 1): enables, IDA PMID:31227602
- rbm24a (RNA binding motif protein 24a): enables, ISS; IBA
- igf2bp3 (insulin like growth factor 2 mRNA binding protein 3): enables, IDA PMID:24735541; ISS; IBA
- tial1 (TIA1 cytotoxic granule-associated RNA binding protein-like 1): enables, IEA
- tut1 (terminal uridylyl transferase 1, U6 snRNA-specific): enables, ISS

Genes annotated directly: enables, IBA (22):
rbms3, zar1, csdc2b, igf2bp2b, larp4aa, hnrnpa3, cryz, rbms1a, celf2, serbp1b, fxr1, igf2bp2a, serbp1a, celf1, pabpc1a, dazap1, pum1, larp4b, rbm24b, lrpprc, angel2, carhsp1

Genes annotated directly: enables, IEA; IBA (5):
cpeb4b, cpeb2, cpeb1b, cpeb3, cpeb4a

Further genes annotated to more specific terms (11):
- elavl3 (ELAV like RNA binding protein 3)
- elavl4 (ELAV like RNA binding protein 4)
- exosc9 (exosome component 9)
- ilf3b (interleukin enhancer binding factor 3b)
- khsrp (KH-type splicing regulatory protein)
- nudt21 (nudix hydrolase 21)
- sb:cb81 (sb:cb81)
- zfp36l1a (ZFP36 like 1 zinc finger CCCH-type a)
- zfp36l2 (ZFP36 like 2 zinc finger CCCH-type)
- zgc:114130 (zgc:114130)
- zgc:162730 (zgc:162730)

Identifier: GO:0003730
Synonyms: mRNA 3' UTR binding
Parent terms: is a mRNA binding
Child terms with annotated genes: mRNA 3'-UTR AU-rich region binding (17)
